Set: L-Glutamine
Species: Homo sapiens
Database: Harmonizome dataset HMDB Metabolites of Enzymes
Description: An optically active form of glutamine having L-configuration. (Chemical Entities of Biological Interest Ontology, CHEBI_18050)
Link: http://www.hmdb.ca/metabolites/HMDB00641
Set type: metabolite
Association: protein-metabolite associations by manual literature curation
Measurement: association by literature curation

Genes (31):
F13A1, CAD, GLUL, TGM5, ASNS, GMPS, NADSYN1, GATC, GFPT1, TGM4, CTPS2, QRSL1, TGM1, TGM2, TGM6, GFPT2, TGM3, SLC38A3, SLC16A10, SLC7A8, GLYATL1, GATB, CTPS1, PFAS, KYAT1,
GLS, PPAT, GLS2, TGM7, QARS, SLC1A5
